Organism: Homo sapiens
Source: Harmonizome
Gene-disease associations curated from genetic association studies

## adenocarcinoma; colonic neoplasms; rectal neoplasms
disease cluster belonging to disease group cancer (Genetic Association Database)
Genes: MTHFR

## alpha 1-antitrypsin deficiency; occupational diseases; smoke inhalation injury
disease cluster belonging to disease group unknown (Genetic Association Database)
Genes: SERPINA1

## drug eruptions; hiv infections
disease cluster belonging to disease group unknown (Genetic Association Database)
Genes: HLA-DRB1

## cerebral infarction; hypertension; intracranial arteriosclerosis
disease cluster belonging to disease group cardiovascular (Genetic Association Database)
Genes: ABCA1

## acute lung injury; adult respiratory distress syndrome; respiratory distress syndrome, adult; sepsis; systemic infection
disease cluster belonging to disease group unknown (Genetic Association Database)
Genes: TIRAP

## fetal membranes, premature rupture;
Genes: HP

## alzheimer disease; olfaction disorders
disease cluster belonging to disease group neurological (Genetic Association Database)
Genes: APOE

## leukemia, myelomonocytic, chronic; myelodysplastic syndromes; preleukemia
disease cluster belonging to disease group cancer (Genetic Association Database)
Genes: TET2

## ischaemic heart disease
disease cluster belonging to disease group cardiovascular (Genetic Association Database)
Genes: HFE

## pulmonary embolism; recurrence
disease cluster belonging to disease group cardiovascular (Genetic Association Database)
Genes: F2, F5, SERPINE1

## diabetes mellitus, type 2; hypertension; kidney failure, chronic
disease cluster belonging to disease group metabolic (Genetic Association Database)
Genes: NOS3

## thiopurine s-methytransferase activity
disease cluster belonging to disease group metabolic (Genetic Association Database)
Genes: TPMT

## arthritis, rheumatoid; crohn disease; crohn's disease; diabetes mellitus; disease; rheumatoid arthritis
disease cluster belonging to disease group immune (Genetic Association Database)
Genes: IRGM, TSPAN8

## glomerulonephritis, iga; henoch-schoenlein purpura; iga glomerulonephritides; nephritis; purpura, schoenlein-henoch
disease cluster belonging to disease group renal (Genetic Association Database)
Genes: IL1RN

## congenital primary hypothyroidism
disease cluster belonging to disease group other (Genetic Association Database)
Genes: TSHR

## stomach neoplasms; thrombophilia
disease cluster belonging to disease group cancer (Genetic Association Database)
Genes: F2, F5

## chronic periodontitis.
Genes: FGB

## pulmonary embolism; thrombophilia
disease cluster belonging to disease group cardiovascular (Genetic Association Database)
Genes: F2, F5, MTHFR

## gastrointestinal stromal tumors; liver neoplasms
disease cluster belonging to disease group cancer (Genetic Association Database)
Genes: PDGFRA

## cerebral hemorrhage; diabetes mellitus; hypercholesterolemia; hypertension; myocardial ischemia
disease cluster belonging to disease group cardiovascular (Genetic Association Database)
Genes: SERPINA3

## diabetes, type 2; hepatic lipase activity
disease cluster belonging to disease group metabolic (Genetic Association Database)
Genes: LIPC

## alcoholic liver diseases; hemochromatosis; liver diseases, alcoholic
disease cluster belonging to disease group unknown (Genetic Association Database)
Genes: HFE

## adenocarcinoma; pancreatic neoplasms; pancreatitis; pancreatitis, acute necrotizing; pancreatitis, chronic
disease cluster belonging to disease group cancer (Genetic Association Database)
Genes: PRSS2

## ventricular arrhythmia, malignant
disease cluster belonging to disease group cardiovascular (Genetic Association Database)
Genes: ECE1

## lumen loss, late
disease cluster belonging to disease group other (Genetic Association Database)
Genes: SERPINE1

## abortion, habitual; activated protein c resistance
disease cluster belonging to disease group reproduction (Genetic Association Database)
Genes: F2, F5, F8, PROS1

## brain damage, chronic; brain injuries
disease cluster belonging to disease group neurological (Genetic Association Database)
Genes: IL1B

## mouth neoplasms; pharyngeal neoplasms; tobacco use disorder
disease cluster belonging to disease group cancer (Genetic Association Database)
Genes: CYP1A1, GSTM1

## alzheimer's disease; triglycerides; atherosclerosis, coronary
disease cluster belonging to disease group neurological (Genetic Association Database)
Genes: APOA1, APOB, APOC3, APOE

## atherosclerosis, coronary; metabolic syndrome
disease cluster belonging to disease group cardiovascular (Genetic Association Database)
Genes: ADIPOQ


Collection: GAD Gene-Disease Associations
